Regulation of HMOX1 expression and activity
Rattus norvegicus, Reactome, Enrichment Map gene sets

Identifier: 10187097
Note: members projected from human orthologs

Genes (2):
- Hmox1 (heme oxygenase 1)
- Hm13 (histocompatibility minor 13)
